# LGALS8

Organism: Homo sapiens
Source: Harmonizome dataset Pathway Commons Protein-Protein Interactions
Set type: interacting protein
Association: protein-protein associations from low-throughput or high-throughput protein-protein interaction data
Measurement: association by data aggregation

lectin, galactoside-binding, soluble, 8. This gene encodes a member of the galectin family. Galectins are beta-galactoside-binding animal lectins with conserved carbohydrate recognition domains. The galectins have been implicated in many essential functions including development, differentiation, cell-cell adhesion, cell-matrix interaction, growth regulation, apoptosis, and RNA splicing. This gene is widely expressed in tumoral tissues and seems to be involved in integrin-like cell interactions. Alternatively spliced transcript variants encoding different isoforms have been identified. [provided by RefSeq, Jul 2008] (NCBI Entrez Gene Database, 3964)

Genes (12):
BARD1 CALCOCO2 CUL1 EGFR ITGA3 ITGA4 ITGB1 LRRK2 NDP PAN2 TGIF1 UBC

Link: http://www.ncbi.nlm.nih.gov/gene/3964
